Organism: Gallus gallus
Source: Gene Ontology annotations
Aspect: biological process
Evidence codes: IEA electronic annotation

Genes annotated directly (1):
- LARP1 (La ribonucleoprotein domain family member 1): involved in, IEA

GO term: cellular response to rapamycin
Any process that results in a change in state or activity of a cell (in terms of movement, secretion, enzyme production, gene expression, etc.) as a result of a rapamycin stimulus.
Identifier: GO:0072752
Parent terms: is a cellular response to ether; is a cellular response to alcohol; is a response to rapamycin; is a cellular response to ketone; is a cellular response to nitrogen compound
